Organism: Macaca mulatta
Source: Gene Ontology annotations
Aspect: biological process
Evidence codes: IEA electronic annotation

Genes annotated directly: involved in, IEA (5):
- RHOJ (ras homolog family member J)
- BMPER (BMP binding endothelial regulator)
- GLUL (glutamate-ammonia ligase)
- SEMA4A (semaphorin 4A)
- EMP2 (epithelial membrane protein 2)

Further genes annotated to more specific terms (119):
- ABL1 (ABL proto-oncogene 1, non-receptor tyrosine kinase)
- ACVRL1 (activin A receptor like type 1)
- ADAM17 (ADAM metallopeptidase domain 17)
- ADGRB1 (adhesion G protein-coupled receptor B1)
- AGT (angiotensinogen)
- AKT1 (AKT serine/threonine kinase 1)
- AKT3 (AKT serine/threonine kinase 3)
- ANGPT1 (angiopoietin 1)
- ANGPT2 (angiopoietin 2)
- ANGPT4 (angiopoietin 4)
- ANXA1 (annexin A1)
- ANXA3 (annexin A3)
- APOE (apolipoprotein E)
- APOH (apolipoprotein H)
- ATOH8 (atonal bHLH transcription factor 8)
- ATP2B4 (ATPase plasma membrane Ca2+ transporting 4)
- ATP5F1A (ATP synthase F1 subunit alpha)
- BCAR1 (BCAR1 scaffold protein, Cas family member)
- BMP10 (bone morphogenetic protein 10)
- CALR (calreticulin)
- CARD10 (caspase recruitment domain family member 10)
- CD40 (CD40 molecule)
- CXCL13 (C-X-C motif chemokine ligand 13)
- DAB2IP (DAB2 interacting protein)
- DLL4 (delta like canonical Notch ligand 4)
- DNAJA4 (DnaJ heat shock protein family (Hsp40) member A4)
- EFNA1 (ephrin A1)
- EGF (epidermal growth factor)
- EPHA2 (EPH receptor A2)
- ETS1 (ETS proto-oncogene 1, transcription factor)
- F6W2A6
- FGF1 (fibroblast growth factor 1)
- FGF16 (fibroblast growth factor 16)
- FGF18 (fibroblast growth factor 18)
- FGF2 (fibroblast growth factor 2)
- FGF4 (fibroblast growth factor 4)
- FGFBP1 (fibroblast growth factor binding protein 1)
- FGFR1 (fibroblast growth factor receptor 1)
- FLT4 (fms related receptor tyrosine kinase 4)
- FOXC2 (forkhead box C2)
- FOXP1 (forkhead box P1)
- FUT1 (fucosyltransferase 1)
- GAB1 (GRB2 associated binding protein 1)
- GADD45A (growth arrest and DNA damage inducible alpha)
- GATA2 (GATA binding protein 2)
- GATA3 (GATA binding protein 3)
- GDF2 (growth differentiation factor 2)
- GFUS (GDP-L-fucose synthase)
- GPLD1 (glycosylphosphatidylinositol specific phospholipase D1)
- GREM1 (gremlin 1, DAN family BMP antagonist)
- GRN (granulin precursor)
- HDAC5 (histone deacetylase 5)
- HDAC7 (histone deacetylase 7)
- HDAC9 (histone deacetylase 9)
- HIF1A (hypoxia inducible factor 1 subunit alpha)
- HMGB1 (high mobility group box 1)
- HMOX1 (heme oxygenase 1)
- HRG (histidine rich glycoprotein)
- HSPB1 (heat shock protein family B (small) member 1)
- ITGB3 (integrin subunit beta 3)
- JCAD (junctional cadherin 5 associated)
- JUP (junction plakoglobin)
- KDR (kinase insert domain receptor)
- KLF4 (KLF transcription factor 4)
- KRIT1 (KRIT1 ankyrin repeat containing)
- LGMN (legumain)
- MAP2K3 (mitogen-activated protein kinase kinase 3)
- MECP2 (methyl-CpG binding protein 2)
- MEF2C (myocyte enhancer factor 2C)
- MEOX2 (mesenchyme homeobox 2)
- MET (MET proto-oncogene, receptor tyrosine kinase)
- MMRN2 (multimerin 2)
- NF1 (neurofibromin 1)
- NOS3 (nitric oxide synthase 3)
- NOTCH1 (notch receptor 1)
- NRP1 (neuropilin 1)
- P2RX4 (purinergic receptor P2X 4)
- PATZ1 (POZ/BTB and AT hook containing zinc finger 1)
- PDCD10 (programmed cell death 10)
- PDGFB (platelet derived growth factor subunit B)
- PDPK1 (3-phosphoinositide dependent protein kinase 1)
- PIK3C2A (phosphatidylinositol-4-phosphate 3-kinase catalytic subunit type 2 alpha)
- PIK3CB (phosphatidylinositol-4,5-bisphosphate 3-kinase catalytic subunit beta)
- PIK3CD (phosphatidylinositol-4,5-bisphosphate 3-kinase catalytic subunit delta)
- PIK3CG (phosphatidylinositol-4,5-bisphosphate 3-kinase catalytic subunit gamma)
- PLCG1 (phospholipase C gamma 1)
- PLK2 (polo like kinase 2)
- PLPP3 (phospholipid phosphatase 3)
- PRCP (prolylcarboxypeptidase)
- PRKCA (protein kinase C alpha)
- PRKD1 (protein kinase D1)
- PRKD2 (protein kinase D2)
- PTK2B (protein tyrosine kinase 2 beta)
- PTPRM (protein tyrosine phosphatase receptor type M)
- RGCC (regulator of cell cycle)
- RIN2 (Ras and Rab interactor 2)
- RRAS (RAS related)
- SH3BP1 (SH3 domain binding protein 1)
- SIRT1 (sirtuin 1)
- SLIT2 (slit guidance ligand 2)
- SMOC2 (SPARC related modular calcium binding 2)
- SP1 (Sp1 transcription factor)
- SP100 (SP100 nuclear antigen)
- SPARC (secreted protein acidic and cysteine rich)
- SPRED1 (sprouty related EVH1 domain containing 1)
- SRPX2 (sushi repeat containing protein X-linked 2)
- STAT5A (signal transducer and activator of transcription 5A)
- SYNJ2BP (synaptojanin 2 binding protein)
- TBXA2R (thromboxane A2 receptor)
- TEK (TEK receptor tyrosine kinase)
- TGFB1 (transforming growth factor beta 1)
- TGFBR3 (transforming growth factor beta receptor 3)
- THBS1 (thrombospondin 1)
- TMEM201 (transmembrane protein 201)
- TNF (tumor necrosis factor)
- VASH1 (vasohibin 1)
- VEGFA (vascular endothelial growth factor A)
- WNT5A (Wnt family member 5A)
- ZC3H12A (zinc finger CCCH-type containing 12A)

GO term: regulation of endothelial cell migration
Any process that modulates the rate, frequency, or extent of the orderly movement of an endothelial cell into the extracellular matrix to form an endothelium.
Identifier: GO:0010594
Parent terms: is a regulation of cell migration
Regulates: regulates endothelial cell migration
Child terms with annotated genes: positive regulation of endothelial cell migration (76); negative regulation of endothelial cell migration (40); regulation of blood vessel endothelial cell migration (70); regulation of endothelial cell chemotaxis (18)
